Mitochondrial Cytopathy
Homo sapiens, Rat Genome Database disease ontology annotations

Mitochondrial cytopathies are a diverse group of inherited and acquired disorders that result in inadequate energy production. They can be caused by inheritable genetic mutations, acquired somatic mutations, exposure to toxins (including some prescription medications), and the aging process itself. In addition, a number of well-described diseases can decrease mitochondrial energy production; these include hyperthyroidism, hypothyroidism, and hyperlipidemia.

Identifier: DOID:9003594
Parent terms: is a mitochondrial metabolism disease
Child terms with annotated genes: Kearns-Sayre syndrome (4); mitochondrial myopathy (101)
Evidence codes: IAGP association of genotype and phenotype

Genes annotated directly (2):
- MT-CYB (mitochondrially encoded cytochrome b): IAGP from ClinVar PMID:28027978
- MT-ND6 (mitochondrially encoded NADH dehydrogenase 6): IAGP from ClinVar PMID:28027978

Further genes annotated to more specific terms (99):
ADCK2 AIFM1 AQP4 CAMKMT CHCHD10 COA5 COA6 COQ7 COX10 COX15 DCC DGUOK DNA2 DNM1L ECHS1 EYA1 FBN2 FBXL4 FDX2 FOXRED1 GFER IL1A IL1B IL6 LARS2
LOC130067861 LOC130067862 MFF MGME1 MSTO1 MT-ATP6 MT-CO1 MT-CO2 MT-CO3 MT-ND1 MT-ND3 MT-ND4 MT-ND5 MT-TA MT-TC MT-TD MT-TE MT-TF MT-TG MT-TH MT-TI MT-TK MT-TL1 MT-TL2 MT-TM
MT-TN MT-TP MT-TQ MT-TR MT-TS1 MT-TS2 MT-TT MT-TV MT-TW MT-TY MTFMT MTRFR NCAPH2 NDUFS1 NDUFS2 NDUFV2 OPA1 PNPLA8 POLG POLG2 POLGARF POLRMT PPARGC1A PUS1 RCBTB2
RNASEH1 ROBO3 RRM1 RRM2B RYR1 SCO2 SLC25A4 SLIRP SOD1 SOD2 SUCLA2 TFAM TH TIMM50 TK2 TMEM70 TNF TOP3A TRMU TSFM TWNK TYMP VDAC1 YARS2
